Organism: Homo sapiens
Source: Harmonizome
Chemical-gene interactions curated from literature

## pamoic acid
A dicarboxylic acid that has formula C23H16O6. (Chemical Entities of Biological Interest Ontology, CHEBI_50186)
Genes: ARRB2, GPR35, MAPK1, MAPK3

## 7-fluoro-2-oxo-4-(2-(4-(thieno(3,2-c)pyridin-4-yl)piperazin-1-yl)ethyl)-1,2-dihydroquinoline-1-acetamide
Genes: DRD1, DRD4, HTR2A, HTR7

## 5-hydroxy-6,8,11,14-eicosatetraenoic acid
Genes: ALOX5, EPHX2

## 16 alpha-bromo-17 beta-estradiol
A 3-hydroxy steroid that has formula C18H23BrO2. (Chemical Entities of Biological Interest Ontology, CHEBI_34171)
Genes: ESR1

## bis(4-nitrophenyl)phosphate
An aryl phosphate that has formula C12H9N2O8P. (Chemical Entities of Biological Interest Ontology, CHEBI_3122)
Genes: AADAC, CES1, CES2, GSR

## 5-O-methyl-(E)-resveratrol 3-O-beta-D-glucopyranoside
Genes: GSR

## N-(3-((2-hydroxynaphthalen-1-ylmethylene)amino)phenyl)-2-phenylpropionamide
Genes: SIRT1

## N-(1-(2,3-dimethoxyphenyl)-4-methyl-3-penten-1-yl)-1-(5-bromofurfuryl)-1-piperidyl-4-amine
Genes: KCNH2, KCNH6

## beta-1,3-glucan
Genes: CD4, IL1B, IL6, TNF

## monocyte locomotion inhibitory factor
Genes: IFNG, IL10, IL1B, IL2, IL5, IL6

## 3-(2-(2,2-dimethylpropylsulfanyl)pyridin-3-yl)-N-(3-hydroxycyclohexyl)acrylamide
Genes: GUCY1A1, GUCY1B1

## methotrexate-alpha glutamate
Genes: ABCG2

## R18 peptide
Genes: TP53

## (5-(2,4-bis((3S)-3-methylmorpholin-4-yl)pyrido(2,3-d)pyrimidin-7-yl)-2-methoxyphenyl)methanol
Genes: AKT1, SGK1

## 7-chlorokynurenic acid
A quinolinemonocarboxylic acid that is quinaldic acid which is substituted by a hydroxy group at position 4 and by a chlorine at position 7. It is a potent NMDA glutamate receptor antagonist which antagonizes the strychnine-insensitive glycine site of the NMDA receptor. It also prevents neurodegeneration produced by quinolinic acid. (Chemical Entities of Biological Interest Ontology, CHEBI_63965)
Genes: CAMK2A

## Benzyl Alcohol
An aromatic alcohol that consists of benzene bearing a single hydroxymethyl substituent. (Chemical Entities of Biological Interest Ontology, CHEBI_17987)
Genes: AKR1B1

## 2-keto-4-methylthiobutyric acid
Genes: KYAT1, ODC1

## 2-methyl-4-chlorophenol
Genes: SCN4A

## N3-(4-(4-morpholinocyclohexyl)phenyl)-1-(pyridin-2-yl)-1H-1,2,4-triazole-3,5-diamine
Genes: FLT3, KIT

## 1-(4-((4-phenyl-5-trifluoromethyl-2-thienyl)methoxy)benzyl)azetidine-3-carboxylic acid
Genes: ACSL1

## 2-methoxy-N-(3-(4-((3-methyl-4-((6-methyl-3-pyridinyl)oxy)phenyl)amino)-6-quinazolinyl)-2-propenyl)acetamide
Genes: ABCB1, ABCB11, ABCG2, SLCO1B1

## N-(6-(6-chloro-5-(4-fluorophenylsulfonamido)pyridin-3-yl)benzo(d)thiazol-2-yl)acetamide
Genes: AKT1, HGF, PIK3CA, PIK3CB, PIK3CD

## tiaprofenic acid
An aromatic ketone that is thiophene substituted at C-2 by benzoyl and at C-4 by a 1-carboxyethyl group. (Chemical Entities of Biological Interest Ontology, CHEBI_32221)
Genes: NR1I2, UGT2B7

## manganese(III) acetate dihydrate
Genes: AQP4, MAPK1, MAPK3

## molinate sulfoxide
Genes: ALDH2

## 5-hexyloxy-3',4'-dihydroxy-6,7-dimethoxyflavone 4'-phosphate
Genes: ALOX5

## 1-(1-methylethyl)-4-((1-(6-(trifluoromethyl)-3-pyridinyl)-4-piperidinyl)carbonyl)hexahydro-1H-1,4-diazepine
Genes: HRH3

## alpha-conotoxin ImI
Genes: CHRNA7

## 8,9-epoxyeicosatrienoic acid
Genes: EPHX2

## alpha-ketobutyric acid
Genes: SLC16A1


Collection: CTD Gene-Chemical Interactions
